Organism: Candidozyma auris
Source: Gene Ontology annotations
Aspect: biological process
Evidence codes: IEA electronic annotation

Genes annotated directly (1):
- MEC1 (protein kinase MEC1): acts upstream of or within, IEA

GO term: protein localization to chromosome, telomeric region
Any process in which a protein is transported to, or maintained at, the telomeric region of a chromosome.
Identifier: GO:0070198
Synonyms: protein localisation to chromosome, telomeric region; protein localization to telomere
Parent terms: is a protein localization to chromosome
